Organism: Homo sapiens
Source: miEAA, GO Annotations mature

microRNAs (1):
hsa-miR-328-3p

microRNA set: negative regulation of calcium ion transmembrane transport via high voltage-gated calcium channel (GO:1904878)
